# brain disease

Organism: Saccharomyces cerevisiae S288C
Source: Alliance of Genome Resources disease annotations
Further genes annotated only to more specific terms: 1162
Evidence codes: IEA electronic annotation; ISS sequence or structural similarity

A central nervous system disease that is located in the brain.

Associated genes (64):
- ABF2 (DNA-binding protein ABF2): implicated via orthology, IEA based on Hmgb1 (Rno)
- AQY1 (Aqy1p): marker via orthology, IEA based on Aqp4 (Rno)
- ARP2 (actin-related protein 2): marker via orthology, IEA based on Actr2 (Rno)
- ATG12 (Atg12p): marker via orthology, IEA based on Atg12 (Rno)
- ATG8 (ubiquitin-like protein ATG8): marker via orthology, IEA based on Map1lc3a (Rno)
- ATP7 (F1F0 ATP synthase subunit d): implicated via orthology, IEA based on Atp5pd (Rno)
- BAT1 (branched-chain-amino-acid transaminase BAT1): marker via orthology, IEA based on Bcat1 (Rno)
- BAT2 (branched-chain-amino-acid transaminase BAT2): marker via orthology, IEA based on Bcat1 (Rno)
- CDC55 (protein phosphatase 2A regulatory subunit CDC55): implicated via orthology, IEA based on PPP2R2B (Hsa)
- CMP2 (calcineurin catalytic subunit A): marker via orthology, IEA based on Ppp3ca (Rno)
- CNA1 (calcineurin catalytic subunit A): marker via orthology, IEA based on Ppp3ca (Rno)
- COX2 (cytochrome c oxidase subunit 2): marker via orthology, IEA based on Mt-co2 (Rno)
- DAL1 (allantoinase): marker via orthology, IEA based on Dpysl2 (Rno)
- DBR1 (RNA lariat debranching enzyme): implicated via orthology, IEA based on DBR1 (Hsa)
- DUT1 (bifunctional dITP/dUTP diphosphatase): marker via orthology, IEA based on DUT (Hsa)
- ENO1 (phosphopyruvate hydratase ENO1): marker via orthology, IEA based on ENO2 (Hsa)
- ENO2 (phosphopyruvate hydratase ENO2): marker via orthology, IEA based on ENO2 (Hsa)
- ENP1 (snoRNA-binding rRNA-processing protein ENP1): marker via orthology, IEA based on Bysl (Rno)
- ERR1 (phosphopyruvate hydratase ERR1): marker via orthology, IEA based on ENO2 (Hsa)
- ERR2 (phosphopyruvate hydratase ERR2): marker via orthology, IEA based on ENO2 (Hsa)
- ERR3 (phosphopyruvate hydratase ERR3): marker via orthology, IEA based on ENO2 (Hsa)
- ESA1 (NuA4 histone acetyltransferase complex catalytic subunit ESA1): implicated via orthology, IEA based on KAT5 (Hsa)
- FAR8 (Far8p): marker via orthology, IEA based on Strn (Rno)
- GEF1 (Gef1p): implicated via orthology, IEA based on CLCN3 (Hsa)
- HDA1 (histone deacetylase HDA1): implicated via orthology, IEA based on Hdac6 (Rno)
- HMG1 (hydroxymethylglutaryl-CoA reductase (NADPH) HMG1): implicated via orthology, IEA based on Hmgcr (Rno)
- HMG2 (hydroxymethylglutaryl-CoA reductase (NADPH) HMG2): implicated via orthology, IEA based on Hmgcr (Rno)
- HMX1 (Hmx1p): implicated via orthology, IEA based on Hmox1 (Rno)
- HRR25 (serine/threonine protein kinase HRR25): implicated, ISS based on CSNK1D (Hsa) PMID:25860149
- HST1 (histone deacetylase HST1): marker via orthology, IEA based on Sirt1 (Rno)
- HXK1 (hexokinase 1): marker via orthology, IEA based on Hk1 (Rno), Hk2 (Rno)
- HXK2 (hexokinase 2): marker via orthology, IEA based on Hk1 (Rno), Hk2 (Rno)
- KAR2 (Hsp70 family ATPase KAR2): marker via orthology, IEA based on Hspa5 (Rno)
- KRS1 (lysine--tRNA ligase KRS1): implicated via orthology, IEA based on KARS1 (Hsa)
- MGT1 (methylated-DNA--protein-cysteine methyltransferase): implicated via orthology, IEA based on MGMT (Hsa)
- MRK1 (putative serine/threonine protein kinase MRK1): marker via orthology, IEA based on Gsk3b (Rno)
- NFI1 (SUMO ligase NFI1): marker via orthology, IEA based on Pias1 (Rno)
- NGK1 (hexokinase): marker via orthology, IEA based on Hk1 (Rno)
- NUP2 (nucleoporin NUP2): implicated via orthology, IEA based on RANBP2 (Hsa)
- PDE2 (3',5'-cyclic-nucleotide phosphodiesterase PDE2): marker via orthology, IEA based on Pde4d (Rno)
- PEP4 (proteinase A): marker via orthology, IEA based on Ren (Rno)
- PHB1 (prohibitin subunit PHB1): marker via orthology, IEA based on Phb1 (Rno)
- PHB2 (prohibitin subunit PHB2): marker via orthology, IEA based on Phb2 (Rno)
- PMS1 (ATP-binding mismatch repair protein): implicated via orthology, IEA based on PMS2 (Hsa)
- PRP45 (mRNA splicing protein PRP45): marker via orthology, IEA based on Snw1 (Rno)
- PTP3 (tyrosine protein phosphatase PTP3): marker via orthology, IEA based on Ptprz1 (Rno)
- RHO1 (Rho family GTPase RHO1): marker via orthology, IEA based on Rhoa (Rno)
- RIM11 (serine/threonine protein kinase RIM11): marker via orthology, IEA based on Gsk3b (Rno)
- RNT1 (ribonuclease III): implicated via orthology, IEA based on DROSHA (Hsa), drosha (Dme)
- RPL40A (ubiquitin-60S ribosomal protein eL40 RPL40A fusion protein): marker via orthology, IEA based on Uba52 (Rno)
- RPL40B (ubiquitin-60S ribosomal protein eL40 RPL40B fusion protein): marker via orthology, IEA based on Uba52 (Rno)
- RPS31 (ubiquitin-40S ribosomal protein eS31 RPS31 fusion protein): marker via orthology, IEA based on Rps27a (Rno)
- RRP46 (exosome non-catalytic core subunit RRP46): implicated via orthology, IEA based on EXOSC5 (Hsa)
- SCH9 (serine/threonine protein kinase SCH9): marker via orthology, IEA based on AKT1 (Hsa), Akt1 (Rno)
- SIR2 (NAD-dependent histone deacetylase SIR2): marker via orthology, IEA based on Sirt1 (Rno)
- SIZ1 (SUMO ligase SIZ1): marker via orthology, IEA based on Pias1 (Rno)
- SSE2 (adenyl-nucleotide exchange factor SSE2): marker via orthology, IEA based on Hspa4 (Rno)
- STE6 (ATP-binding cassette a-factor transporter STE6): implicated via orthology, IEA based on ABCB1 (Hsa)
- SUI2 (translation initiation factor eIF2 subunit alpha): implicated via orthology, IEA based on Eif2s1 (Rno)
- TEP1 (putative phosphatidylinositol-3,4,5-trisphosphate 3-phosphatase): implicated via orthology, IEA based on Pten (Mmu)
- VPS30 (beclin 1): marker via orthology, IEA based on Becn1 (Rno)
- YAT1 (carnitine O-acetyltransferase YAT1): implicated via orthology, IEA based on CPT2 (Hsa)
- YHB1 (flavohemoglobin): marker via orthology, IEA based on Ngb (Rno)
- ZWF1 (glucose-6-phosphate dehydrogenase): marker via orthology, IEA based on G6pd (Rno)

Identifier: DOID:936
Synonyms: brain diseases; brain disorder; brain disorders; central nervous system intracranial disorders; encephalon disease; encephalon diseases
Parent terms: is a central nervous system disease
Child terms with annotated genes: diabetic encephalopathy (3); congenital disorder of deglycosylation 2 (1); neonatal severe encephalopathy with lactic acidosis and brain abnormalities (1); complex cortical dysplasia with other brain malformations (106); infantile cerebral and cerebellar atrophy with postnatal progressive microcephaly (1); brain compression (1); hepatic encephalopathy (9); cerebral degeneration (69); disease of mental health (713); epilepsy (253); hypothalamic disease (25); cerebellar disease (112); brain edema (7); movement disease (278); prion disease (5); cerebrovascular disease (191); basal ganglia disease (186); Brain Injuries (7); Leukoencephalopathies (68); Brain Hypoxia (1); Metabolic Brain Diseases (171); Brain Neoplasms (99); Headache Disorders (12); Central Auditory Diseases (8); Chronic Brain Damage (2); intracranial hypertension (2); encephalitis (4)
